Organism: Homo sapiens
Source: miEAA, KEGG mature

microRNAs (399):
hsa-miR-4432, hsa-miR-6831-5p, hsa-miR-3974, hsa-miR-554, hsa-miR-3924, hsa-miR-6745, hsa-miR-190a-3p, hsa-miR-3919, hsa-miR-3918, hsa-miR-195-5p, hsa-miR-4267, hsa-miR-6812-5p, hsa-miR-373-3p, hsa-miR-124-5p, hsa-miR-15b-5p, hsa-miR-519a-5p, hsa-miR-490-3p, hsa-miR-361-3p, hsa-miR-7107-5p, hsa-miR-6766-5p, hsa-miR-4635, hsa-miR-550b-2-5p, hsa-miR-6856-5p, hsa-miR-512-3p, hsa-miR-4705,
hsa-miR-548ar-3p, hsa-miR-6769b-5p, hsa-miR-519c-5p, hsa-let-7a-3p, hsa-miR-7107-3p, hsa-miR-6748-5p, hsa-miR-181c-5p, hsa-miR-5189-5p, hsa-let-7f-1-3p, hsa-let-7c-5p, hsa-let-7g-5p, hsa-miR-6503-5p, hsa-miR-15a-5p, hsa-miR-106a-5p, hsa-miR-6888-5p, hsa-miR-516b-3p, hsa-miR-548u, hsa-miR-499a-5p, hsa-miR-4731-5p, hsa-miR-6779-5p, hsa-miR-302b-5p, hsa-miR-98-5p, hsa-miR-671-5p, hsa-miR-5692b, hsa-miR-3937,
hsa-miR-4794, hsa-miR-7155-5p, hsa-miR-6881-3p, hsa-miR-2054, hsa-miR-3689b-3p, hsa-miR-6499-3p, hsa-miR-4709-3p, hsa-miR-8485, hsa-miR-4448, hsa-miR-155-5p, hsa-miR-122b-5p, hsa-miR-132-3p, hsa-miR-34b-3p, hsa-miR-10a-5p, hsa-miR-889-3p, hsa-miR-93-5p, hsa-miR-655-5p, hsa-miR-335-3p, hsa-miR-4457, hsa-miR-3927-3p, hsa-miR-216b-3p, hsa-miR-483-3p, hsa-miR-3913-5p, hsa-miR-887-5p, hsa-miR-7856-5p,
hsa-miR-376c-3p, hsa-miR-608, hsa-miR-7851-3p, hsa-miR-181d-5p, hsa-miR-223-5p, hsa-miR-1827, hsa-miR-6739-5p, hsa-miR-5580-3p, hsa-let-7a-5p, hsa-miR-375-3p, hsa-let-7e-5p, hsa-miR-2110, hsa-miR-892c-3p, hsa-miR-548c-3p, hsa-miR-3622a-3p, hsa-miR-6799-5p, hsa-miR-6860, hsa-miR-6880-5p, hsa-miR-5699-5p, hsa-miR-302d-5p, hsa-miR-107, hsa-miR-500a-5p, hsa-miR-4662a-5p, hsa-miR-30b-3p, hsa-miR-1285-3p,
hsa-miR-1227-3p, hsa-miR-3689a-3p, hsa-let-7i-5p, hsa-miR-483-5p, hsa-miR-382-3p, hsa-miR-196a-5p, hsa-miR-24-3p, hsa-miR-383-3p, hsa-miR-765, hsa-miR-4298, hsa-miR-98-3p, hsa-miR-519b-5p, hsa-miR-6510-3p, hsa-miR-1247-3p, hsa-miR-8064, hsa-miR-4786-5p, hsa-miR-6134, hsa-miR-4537, hsa-miR-657, hsa-miR-8082, hsa-miR-7161-5p, hsa-miR-378j, hsa-miR-124-3p, hsa-miR-1273h-5p, hsa-miR-4707-3p,
hsa-miR-4770, hsa-miR-6513-5p, hsa-miR-17-5p, hsa-miR-450a-1-3p, hsa-miR-3689c, hsa-miR-126-5p, hsa-miR-25-5p, hsa-miR-297, hsa-miR-4666a-3p, hsa-miR-5004-3p, hsa-miR-6780b-5p, hsa-miR-4282, hsa-miR-8073, hsa-miR-6747-5p, hsa-miR-7703, hsa-miR-3192-5p, hsa-let-7d-5p, hsa-miR-424-5p, hsa-miR-4433a-3p, hsa-miR-520h, hsa-miR-519d-3p, hsa-miR-3160-3p, hsa-miR-766-3p, hsa-miR-1207-3p, hsa-miR-4257,
hsa-miR-6865-3p, hsa-miR-6800-5p, hsa-miR-4782-5p, hsa-miR-5000-5p, hsa-miR-371a-5p, hsa-miR-143-5p, hsa-miR-558, hsa-miR-149-3p, hsa-miR-568, hsa-miR-3167, hsa-miR-93-3p, hsa-miR-4748, hsa-miR-6504-3p, hsa-miR-744-5p, hsa-miR-3127-5p, hsa-miR-513b-5p, hsa-miR-4764-5p, hsa-miR-3689d, hsa-miR-6827-3p, hsa-miR-548e-3p, hsa-miR-193b-5p, hsa-miR-3163, hsa-miR-4500, hsa-miR-4477b, hsa-miR-3161,
hsa-miR-522-5p, hsa-miR-4676-3p, hsa-miR-218-5p, hsa-miR-221-5p, hsa-miR-549a-3p, hsa-miR-200c-3p, hsa-miR-205-5p, hsa-miR-548a-3p, hsa-miR-4668-5p, hsa-miR-4527, hsa-miR-603, hsa-miR-4424, hsa-miR-526b-3p, hsa-miR-6883-5p, hsa-miR-7975, hsa-miR-6802-3p, hsa-miR-5087, hsa-miR-6516-5p, hsa-miR-373-5p, hsa-miR-4725-3p, hsa-miR-451a, hsa-miR-7111-3p, hsa-miR-3165, hsa-miR-520c-3p, hsa-miR-302c-3p,
hsa-miR-6756-5p, hsa-miR-371b-5p, hsa-miR-6771-3p, hsa-miR-1282, hsa-miR-5003-5p, hsa-miR-139-3p, hsa-miR-8087, hsa-miR-4777-5p, hsa-miR-3944-5p, hsa-miR-518e-5p, hsa-miR-3665, hsa-miR-455-3p, hsa-miR-518d-5p, hsa-miR-6780a-3p, hsa-miR-92a-3p, hsa-miR-3189-5p, hsa-miR-4715-3p, hsa-miR-7106-5p, hsa-miR-148b-3p, hsa-miR-320a-3p, hsa-miR-3613-3p, hsa-miR-6841-5p, hsa-miR-342-3p, hsa-miR-4269, hsa-miR-186-3p,
hsa-miR-4666a-5p, hsa-miR-6511a-5p, hsa-miR-5692c, hsa-miR-6765-3p, hsa-miR-4464, hsa-miR-106b-5p, hsa-miR-20b-5p, hsa-miR-506-3p, hsa-miR-1293, hsa-miR-3122, hsa-miR-7-5p, hsa-miR-876-5p, hsa-miR-6894-5p, hsa-miR-4662b, hsa-miR-7847-3p, hsa-miR-4665-3p, hsa-miR-4534, hsa-miR-6737-5p, hsa-miR-4793-5p, hsa-miR-6720-5p, hsa-miR-7977, hsa-miR-6851-5p, hsa-miR-664a-5p, hsa-miR-34a-5p, hsa-miR-429,
hsa-miR-650, hsa-miR-4758-3p, hsa-miR-1255a, hsa-miR-4651, hsa-miR-4753-5p, hsa-miR-5197-5p, hsa-miR-302e, hsa-miR-1324, hsa-miR-3622b-3p, hsa-miR-4684-5p, hsa-miR-6088, hsa-miR-4722-5p, hsa-miR-372-3p, hsa-miR-520d-3p, hsa-miR-6124, hsa-miR-6840-3p, hsa-miR-520e-3p, hsa-miR-4650-5p, hsa-miR-363-5p, hsa-miR-6740-5p, hsa-miR-4699-5p, hsa-miR-4468, hsa-let-7b-3p, hsa-let-7b-5p, hsa-miR-2114-5p,
hsa-miR-567, hsa-miR-939-3p, hsa-miR-6819-5p, hsa-miR-16-5p, hsa-miR-612, hsa-miR-330-5p, hsa-miR-4252, hsa-miR-8068, hsa-miR-4664-5p, hsa-miR-1908-3p, hsa-miR-200b-3p, hsa-miR-1292-3p, hsa-miR-6872-3p, hsa-miR-548f-3p, hsa-miR-6769a-5p, hsa-miR-146a-5p, hsa-miR-520g-5p, hsa-miR-4451, hsa-miR-181b-5p, hsa-miR-616-5p, hsa-miR-520a-3p, hsa-miR-20a-5p, hsa-miR-6832-5p, hsa-miR-1183, hsa-miR-6733-5p,
hsa-miR-4768-3p, hsa-miR-22-3p, hsa-miR-3149, hsa-miR-3187-5p, hsa-miR-30a-5p, hsa-miR-523-5p, hsa-miR-3620-3p, hsa-miR-4483, hsa-miR-5706, hsa-miR-5010-3p, hsa-miR-2115-5p, hsa-miR-484, hsa-miR-6077, hsa-miR-342-5p, hsa-miR-143-3p, hsa-miR-1286, hsa-miR-508-5p, hsa-miR-661, hsa-miR-1265, hsa-miR-302a-3p, hsa-miR-6786-3p, hsa-miR-452-5p, hsa-miR-3612, hsa-miR-377-5p, hsa-miR-26b-5p,
hsa-miR-518f-5p, hsa-miR-4647, hsa-miR-1303, hsa-miR-769-5p, hsa-miR-5582-5p, hsa-miR-599, hsa-miR-4271, hsa-miR-628-5p, hsa-miR-381-3p, hsa-miR-6512-3p, hsa-miR-150-5p, hsa-miR-766-5p, hsa-miR-1234-3p, hsa-miR-5011-5p, hsa-miR-516a-3p, hsa-miR-6753-3p, hsa-miR-340-3p, hsa-miR-5186, hsa-miR-665, hsa-miR-10b-5p, hsa-miR-1277-5p, hsa-miR-1255b-5p, hsa-miR-92b-5p, hsa-miR-520c-5p, hsa-miR-302b-3p,
hsa-miR-6839-5p, hsa-miR-6758-5p, hsa-miR-5589-3p, hsa-miR-4487, hsa-miR-4280, hsa-miR-5588-3p, hsa-miR-6780a-5p, hsa-miR-3153, hsa-miR-6785-5p, hsa-miR-6502-3p, hsa-miR-4668-3p, hsa-miR-125b-2-3p, hsa-miR-300, hsa-miR-103a-3p, hsa-miR-5582-3p, hsa-miR-548az-3p, hsa-miR-4458, hsa-miR-4793-3p, hsa-miR-873-5p, hsa-miR-2467-3p, hsa-miR-511-3p, hsa-miR-497-5p, hsa-miR-526a-5p, hsa-miR-6838-5p, hsa-miR-302d-3p,
hsa-miR-4786-3p, hsa-miR-6086, hsa-miR-17-3p, hsa-miR-4728-5p, hsa-miR-520g-3p, hsa-miR-335-5p, hsa-miR-1290, hsa-miR-556-3p, hsa-miR-1-3p, hsa-miR-3605-5p, hsa-miR-372-5p, hsa-miR-181a-5p, hsa-miR-6715b-5p, hsa-miR-145-5p, hsa-miR-520b-3p, hsa-miR-1302, hsa-miR-7162-5p, hsa-miR-1910-3p, hsa-miR-4756-3p, hsa-miR-4426, hsa-miR-6849-3p, hsa-let-7f-5p, hsa-miR-1228-5p, hsa-miR-6778-3p

microRNA set: Tyrosine metabolism
